# rnp

Organism: Homo sapiens
Source: Harmonizome dataset GeneRIF Biological Term Annotations
Set type: biological term
Association: gene-biological term associations from literature-supported statements describing functions of genes
Measurement: association by literature curation

A macromolecular complex containing both protein and RNA molecules. (Gene Ontology, GO_0030529)

Genes (27):
BID, CASP3, CASP8, CASP9, DDX6, HNRNPA1, HNRNPA2B1, HNRNPC, HSPA1A, IGF2BP1, IKBKE, LARP7, NOS3, PA2G4, PABPC1, PCBP1, PRPF31, PTBP1, RRP9, SF1, SNRNP35, SNRNP70, SSB, TBK1, TERC,
TERT, XIAP
